# thyrotropin-releasing hormone receptor binding

Organism: Sus scrofa
Source: Gene Ontology annotations
Aspect: molecular function
Evidence codes: IBA biological aspect of ancestor; IEA electronic annotation; ISS sequence or structural similarity

Binding to a receptor for thyrotropin-releasing hormone, a tripeptide hormone that is produced by the hypothalamus and stimulates the release of thyroid-stimulating hormone (TSH) and prolactin by the anterior pituitary.

Genes annotated directly (3):
- GPHA2 (glycoprotein hormone subunit alpha 2): enables, IBA; IEA
- GPHB5 (glycoprotein hormone subunit beta 5): enables, IEA
- PSMC5 (proteasome 26S subunit, ATPase 5): enables, ISS; IEA

Identifier: GO:0031531
Synonyms: thyrotropin releasing hormone receptor binding
Parent terms: is a G protein-coupled receptor binding; is a peptide hormone receptor binding
